Organism: Homo sapiens
Source: miEAA, NPInter mature

microRNAs (2):
hsa-miR-129-1-3p, hsa-miR-129-2-3p

microRNA set: PDLIM3
